# positive regulation of synapse maturation

Organism: Homo sapiens
Source: Harmonizome dataset GO Biological Process Annotations 2015
Set type: biological process

Any process that increases the extent of synapse maturation, the process that organizes a synapse so that it attains its fully functional state. (Gene Ontology, GO_0090129)

Genes (10):
ADGRL1 ANAPC2 CAMK2B CDC20 DAB2IP NEURL1 NEUROD2 NRXN1 NRXN3 RELN

Link: http://amigo.geneontology.org/amigo/term/GO:0090129
